Organism: Homo sapiens
Source: ChEA3 tissue library, skin
Content: genes co-expressed with the factor in samples of this tissue

Co-expressed genes (299):
GPM6B, GPR37, ARHGAP42, PPP1R9A, MEGF10, CRISPLD1, CDH19, BCHE, TRIM9, PCDH7, PHLPP1, ALX1, PTPRJ, CHL1, NLGN1, PTAR1, ETV5, CMTM5, RP11-145O15.2, RXRG, HMCN1, PTPRG, ST3GAL6, AIF1L, CHML,
STK32A, FAM149A, SGK3, KCNT2, GYG2, CTD-2195M15.1, RP11-203P23.2, AP1S2, GCNT2, FGD4, ADGRB3, AHCYL2, LHFPL3, MCOLN3, ATP8A1, SEMA3D, COL11A2, ZNF106, CRYM, AC093787.1, TET1, EDNRB, WSCD1, IGSF11, ACVR2B,
MYEF2, LGI4, NRCAM, HSPA12A, CCNG1, JADE1, GNG2, CASD1, KCTD10P1, EIF4B, ANKS1A, SNRPN, SALL4, MATR3, ZNF704, F5, ADD2, TRIM71, LIN28B, FGFBP2, ROPN1B, ENTREP1, GXYLT1P3, LIN28A, ADAMTS19,
ANK2, CECR2, CADPS2, PDLIM1P4, KLKB1, KIF5C, ATRNL1, NRG3, USP44, UNC5D, SLC35F1, RNF144A, ZNF462, MSH2, BEND4, S100B, BP-21264C1.1, FREM2, CAMKV, RRAGD, IGF2BP1, SLC6A15, PKHD1, VRTN, CRIPTO,
SEPHS1, NUDT10, AASS, MDN1, L1TD1, SYT6, SALL2, PDZD4, GRID2, CRTAC1, MITF, ADAM23, NR6A1, GABRB3, SPRED1, KDR, TUNAR, TAFA4, DNMT3B, PHC1, GULP1, RIMS4, SGCD, GPRC5B, KIF1A,
ADGRV1, TMEM132B, PPP2R2B, TRIM2, TMEM178B, CCDC50, PSIP1, PMP2, CRIP3, CENPVL1, RP11-141O19.1, RCOR2, CBX2, CTXND1, PTPRZ1, RPL39P29, PEBP1, BNIP3P9, IL17RD, LINGO2, OR2X1P, NFE2L3, POLR3G, NUDT21, GABRA5,
AKAP19, FBXO7, IGF2BP3, PROKR1, PTN, TBX22, ADGRA3, TERF1, PHC1P1, PALD1, RP11-554D14.2, PODXL, NKAIN3, ZIC3, GALNT17, RAB17, CFH, ZNF525, ST6GAL1, PRKD3, RP11-508N12.3, CRYGEP, ZNF322, ADCY2, NLGN4X,
TMEM196, TUBB2B, FZD3, DPYSL3, VASH2, PROM1, CNMD, KCNG3, ZDHHC19, HIP1, RP5-1155K23.4, NMRK2, NKAIN1, HPDL, JARID2, CD200, RNF130, ZDHHC22, KLHDC7A, PHF21B, DCT, ZIC5, SLC7A3, METTL9, OTX2,
ADRA2B, SCN4A, SEPTIN3, RPL15, UNC13A, ZSCAN10, POU2F1, CNTNAP2, OSBPL9, PAX3, EEIG2, WDFY1, ENHO, LRRK2, ERBB3, SLC24A5, SPARCL1, ANO5, WNK3, ZNF678, TSGA10IP, SEMA6A, LRPPRC, LRRC3B, PRDM14,
GAS7, CNTN1, HACD3, CPSF6, LARP7, HPS5, ZFP42, PIPOX, SLC2A3, KAT2B, PIK3C2A, IGSF21, BTBD3, GLDC, NAP1L3, ZBTB10, CHST4, RP11-386B1.1, HHATL, LRRN1, TLE1, H4C6, ANOS1, SLC25A13, GPNMB,
ZIC2, GAL3ST3, MCRIP2P1, LL0XNC01-16G2.1, ANKRD18CP, CTB-78O21.1, ADCYAP1R1, HFM1, COL24A1, AC124312.1, TECTB, DMXL1, ENTREP2, OSBPL1A, DGKK, JPH4, MAGEL2, HKDC1, FGFR4, CLDN6, SPRY4, FAM131B, CACNG5, LHFPL2, ARID3B,
LAPTM4B, SET, KIRREL2, XRCC5, MIA, JPH3, PHF14, RP11-367O10.1, PREX2, TRIM24, PRM1, USP9X, AGTPBP1, RPS6, ST6GALNAC3, GAPDHS, EID1, TEX15, PDE9A, HLA-DPB2, ST3GAL5, C13orf42, GJB1, DCLK1

Transcription factor: ETV1 (ETS variant transcription factor 1)
